# negative regulation of insulin secretion

Organism: Gallus gallus
Source: Gene Ontology annotations
Aspect: biological process
Evidence codes: IBA biological aspect of ancestor; IDA direct assay; IEA electronic annotation; ISS sequence or structural similarity

Any process that stops, prevents, or reduces the frequency, rate or extent of the regulated release of insulin.

Genes annotated directly (3):
- INHBB (inhibin beta B subunit): involved in, ISS
- IGF1 (insulin like growth factor 1): involved in, IDA PMID:9568376
- CHGA (chromogranin A): involved in, IBA

Genes annotated directly: involved in, IEA (11):
- SRRM3 (serine/arginine repetitive matrix 3)
- SIRT4 (sirtuin 4)
- GNAZ (G protein subunit alpha z)
- CCN3 (cellular communication network factor 3)
- ABCC8 (ATP binding cassette subfamily C member 8)
- LOC107051846 (uncharacterized LOC107051846)
- FAM3D (family with sequence similarity 3, member D)
- FOXO1 (forkhead box O1)
- REST (RE1 silencing transcription factor)
- KCNJ11 (potassium inwardly rectifying channel subfamily J member 11)
- ADRA2A (adrenoceptor alpha 2A)

Further genes annotated to more specific terms (1):
KLF7

Identifier: GO:0046676
Synonyms: down regulation of insulin secretion; down-regulation of insulin secretion; downregulation of insulin secretion
Parent terms: is a negative regulation of protein secretion; is a regulation of insulin secretion; is a negative regulation of peptide hormone secretion
Regulates: negatively regulates insulin secretion
Child terms with annotated genes: negative regulation of insulin secretion involved in cellular response to glucose stimulus (2)
